molecular_function
Saccharomyces cerevisiae S288C, Gene Ontology annotations

A molecular process that can be carried out by the action of a single macromolecular machine, usually via direct physical interactions with other molecular entities. Function in this sense denotes an action, or activity, that a gene product (or a complex) performs.

Identifier: GO:0003674
Synonyms: molecular function
Child terms with annotated genes: cytoskeletal motor activity (17); catalytic activity (2361); signal sequence receptor activity (20); structural molecule activity (397); transporter activity (457); binding (4162); electron transfer activity (42); antioxidant activity (30); cargo receptor activity (8); protein folding chaperone (59); translation regulator activity (65); molecular transducer activity (21); molecular adaptor activity (601); molecular function regulator activity (429); molecular carrier activity (129); transcription regulator activity (267); general transcription initiation factor activity (37); molecular sequestering activity (6); molecular template activity (2); fusogenic activity (25); ATP-dependent activity (337); RNA folding chaperone (4); protein-containing complex destabilizing activity (5); protein-containing complex stabilizing activity (1); molecular tag activity (10); membrane bending activity (1); translation factor activity (52)
Aspect: molecular function
Further genes annotated only to more specific terms: 4727
Evidence codes: ND no data

Genes annotated directly: enables, ND (2386):
YBR137W YEL076C YIR043C SAP190 JIP4 YLR152C SPO22 AIM41 YKL115C YBR224W AXL2 YJL225W-A YIR036W-A YML012C-A ATG22 YPL068C RGI1 YLR159C-A RSA3 YPL216W CMS1 YNL103W-A NSA2 YJL107C ARO5
SMI1 YDL009C FAR3 YGL149W YAL037W DAS2 YDR262W YBR131C-A YLR286W-A YCR001W YHR175W-A NOP16 YIL102C TDA5 YPL261C URN1 YNL190W YNL179C COQ11 MCH4 YIL177W-A RTC4 SRO77 SPR6 Q0092
YLR179C YPL152W-A YML057C-A YOR376W-A YNL266W IRC23 COI1 YDR249C YBR124W AIM17 YML122C CPP2 YGR237C RUF5-1 YIL014C-A YGL102C YHR131W-A YOL131W TRE2 YSY6 PRM5 YBR292C CSS2 YML083C YLR108C
YMR119W-A PUP2 YOR102W YNL198C GMC1 GPI16 YOR338W YGR210C YMR262W IAI11 ART10 EFG1 YGL258W-A RUF23 NMD4 GAA1 RTN2 TMN3 YNL277W-A YML108W YHL017W NOP19 THI22 YAR035C-A YGR160W
LCL3 YER107W-A YLR036C YDL221W YEL032C-A YLR299C-A COX23 YEL077W-A YDL012C Q0255 YGR273C YOR105W SKI8 YGL199C IRC22 YNL120C YDR182W-A YNL144W-A PER33 HFL1 YPL264C YPR159C-A RSF1 TOS7 SPG4
MRX20 MED1 TTI1 SRB6 IRC18 YFR012W-A COG7 RAD34 YKR032W MCH1 YJL070C YNL339W-A YPR099C YBR085C-A MAK16 YEL028W PIN3 YNL146W OTU2 YML090W YGR164W PRE4 NCE102 YIR017W-A MRA1
DCC1 YOR389W YDR008C YJR157W YGL152C YJL026C-A DON1 YNL115C YOR392W MIN7 YPR160C-A TMN2 YKL068W-A YNL208W YOR396C-A YDR239C PTR3 YBR144C YGR291C SPO77 YIL086C TMA10 YAR075W YHR052W-A MOR1
YSW1 SDA1 YPR108W-A YDR355C IRC11 YAL004W SOL1 YCL021W-A YNR068C YJR084W SAP155 YIP3 YER088C-A ISU2 EMC10 YGL193C SCS22 YJR162C ARC18 YDL152W YGL204C YAL068W-A VPS63 YHI9 CDC31
YER078W-A MDM32 YOR325W YIL066W-A YNL235C YNL033W YLR365W YER121W YNL042W-B YBR051W PAU17 PBI1 YDR183C-A KRE28 YDR278C CPP1 YOL160W Q0142 PSF1 FCF2 HTC1 YHL034W-A YOL013W-A MIY3 YLR154C-G
SSP120 YDR157W MPA43 YPR012W SEC10 YGL188C-A CWC23 BUD31 DAN4 COS9 LAG2 YLR456W SPS2 YOR186C-A SPS22 OCA2 AUA1 PGA2 AIM11 YGR045C YHR032W-A YAL031W-A YER084W-A ADG3 YJL132W
PAU7 TAR1 OPI6 FMP32 YDL057W YAR066W HUA2 FMP23 PRP4 YLR302C YMR272W-A YJL175W YPR050C YOR032W-A SFI1 YHR007C-A FSH2 YGR117C YGR011W DPC7 YMR306C-A MIN10 YLH47 YHR073C-B YKL111C
YPL222C-A YPL080C YLR154W-A YCR102C UTP22 YHR218W-A YML131W DCV1 CPP3 OCA4 YCL042W GMC2 BSC1 YNR066C MAD2 BRL1 YPR170C YFR009W-A LAA1 YGR265W YOR111W YRO2 YKR033C YSF3 RMR1
YDR406W-A RIM8 SIA1 NIF3 MIC19 MAK32 YER186C YCR101C UGO1 YBR232C YDR544C YDR464C-A PET18 KXD1 YGL123C-A SLP1 RTM1 BFR2 YPR169W-A YER175W-A YAL047W-A DPH1 ILT1 YMR265C YCL007C
RRT14 RAV1 SNF8 YDR193W YCL065W YCR023C SKI3 IES2 SAM37 EMC1 DFP1 MMT2 SSP1 YDR535C PAU9 CAF130 YLR163W-A YHR063W-A YIL092W YDL240C-A SDH5 YER068C-A TPH3 YDL211C BRE4
RMD1 YPL197C YBL012C YJR146W YPR126C YHL050W-A YPR150W YJR015W GPG1 AHT1 CAF4 YOR296W SNU66 YHC3 ULI1 YBR109W-A SRL1 SMB1 YFR010W-A MDS3 YLR041W SDS24 RPN12 NSL1 SRL4
EAF5 YDR102C YFL065C YBR223W-A FIS1 MPF1 NCW1 YPL247C YOL159C-A LOG1 YIR016W INA17 KAR5 YOR199W AFG1 SMT1 YPL039W MSS11 YHR137C-A PAR32 YMR086C-A YGL014C-A YML133W-A SEC39 ECM13
ECM15 RIM21 YHR219W YPR039W YGR025W YOR314W-A YML018C ABM1 MNC1 NOC4 VPS68 YDR048C YER076W-A OKP1 RTC3 SWM2 YHK8 YMR326C YCR097W-A KAR9 LUG1 YCL076W MEH1 YDR396W TMH18
YMR013W-A SDD2 SLD5 SKA1 YBL070C YMR254C YDL062W YGR269W YOR203W TIR3 YGR127W YDR476C YOR024W ECM34 YOR200W YBR134W COQ9 ECM7 YHR022C FUN19 CUE4 ECM3 YOL014W COG2 YME2
YPL251W ATG14 LDS1 YGR121W-A YDR327W PAU14 SRP40 YPL250W-A YML054C-A KRI1 CUB1 YDR344C YIR023C-A YCR038W-A GID12 ITC1 YDL041W ZEO1 YHR071C-A YLR225C YFL031C-A REE1 CMR2 TVP15 AIM19
RRT6 SYS1 YPL102C MDM36 COG8 YCL022C MST27 YLR437C-A YHR182C-A YKR070W YJR038C MDM31 RRG8 FUS1 YMR141C BIT2 SOP4 IRC21 YOR041C EMP24 YER090C-A KTD1 YNL324W MCM16 YJL067W
ADD66 YKL097C PSF3 YNL319W YHL026C YOR073W-A YDL034W TDA11 YGR122C-A YLR363W-A YNR042W RMD6 YPL035C YNL140C YLR030W BIT61 ECL1 YHR180W MRP8 CIA2 SPO73 YLR154C-H YAL042C-A YLR463C GAB1
YBP2 SKG3 YCP4 SCY1 EMA19 YKL053W CMC4 NPL6 PRM8 PTM1 YGR069W TRS33 YDR154C NIP7 YNL194C YMR316C-A YLR282C YNR014W UTP7 YNL017C YOL106W MET18 YER039C-A PAU15 YDR431W
DLS1 YIR020W-A YDR444W YNR025C YBR226C YPR177C SKG6 RUF22 YLR232W YFL012W-A PRE5 YKL063C YBL096C YLL037W YBR287W YPR084W AIT1 YOR082C POC4 YDR491C YHL006W-A YGR050C YGL138C YAR060C YDL242W
YLR140W RAV2 YIL105W-A HOB2 MTO1 YOR011W-A BOP3 CHS6 IML2 YIL030W-A YKL156C-A YMR084W DPC25 DPA10 YNL011C BUD9 BCK2 YOR335W-A YDR220C LSB5 YMR206W YGL239C PBP4 BUD30 FMP46
TRE1 RNQ1 SFG1 REC114 YOR008W-B VID30 YPR089W MPM1 SEC21 YLR012C GAG1 COS111 YCR018C-A YJL202C MIX17 GTA1 CSN9 YKL102C YKR041W RSA4 YJL086C YPR195C YLR402W YAR068W YGR017W
YER148W-A YPR016W-A TAX4 YNL028W YDR133C YOL075C ATG41 YET2 VPS38 UTP30 YDR354C-A YBL029W YHL037C YNR021W YJL043W SEC5 CTF8 RCN2 YOR072W YOR053W MIN3 YBL108W YOR108C-A ESC1 YOL153C
FIG1 ENP2 YTP1 DSL1 TOS1 AVO2 YJL169W YER188C-A YJL015C YOR029W YPL283W-A YMR230W-A YPL136W YEL068C YGR139W YSC83 YMR103C YGL159W FIT2 VPH2 YNR005C LRS4 SIM1 HVG1 PFS1
FMP41 YIL163C THI5 YNL205C YHR213W-A YIL046W-A YAL045C YGR115C TMH11 YDL186W PUT7 YEL030C-A RTP1 YOR225W GID11 DDE1 DPC13 YJL047C-A PRM10 MRX12 MPP10 YPR096C YJR056C MAD3 TAG1
ALB1 APL1 TIM21 YML084W HSP30 YGR266W YOR169C HOR7 AIM26 MTC6 YMR294W-A YDR371C-A YNL067W-B BUD25 YDR526C FRT1 RTA1 COS1 VBA4 YBL109W YFL015C YBR103C-A RDT1 YNR061C YDR194W-A
YKR075C YGR079W YDR274C EMC5 YJL032W YMR175W-A YLR236C YNL095C ACF4 YHR213W YOR097C YOR146W YCR090C YJL009W NPR3 MRX9 PCI8 YDL050C PRP3 YAR064W LDB17 MTC3 YGL074C TRI1 COX16
ORM1 YMR085W YNL067W-A YJR149W YIL134C-A YER091C-A YGL188C YDR034C-A PRM2 AIM3 YOR381W-A YER046W-A YDL109C BUG1 MRX18 YJL156W-A BLS1 MRX16 YNL114C OSW1 CWC15 MCM22 MTL1 SLD7 YML009W-B
YBR182C-A YDL177C SRP68 YMR187C SPS100 YGL218W PAU1 SDH6 PBY1 KEL2 SLA2 YOR331C VTC5 YNL019C MKS1 DIB1 MDM35 ZDS2 YHR070C-A RAX1 MDM10 YPR064W TMA23 SCR1 SOL2
YNR003W-A BOP2 YER189W YHR193C-A RFS1 MCO6 SPC24 YLR466C-A YCR050C YER181C YPR172W YDL158C NAT2 YOR186W YAR047C YOR019W YBR196C-B COS4 YEL008W UMP1 VID24 YBL077W YLR297W DSC3 YJL020W-A
TLD1 DID4 YEL010W YMR290W-A YBL044W YOL166C MSO1 SPO19 YOL085W-A GMH1 YHR165W-A PRP31 LDB16 COS3 YPR127W INA1 YDR015C YDR209C YHR219C-A YJL195C YFL051C YKL031W BOL3 IBD2 ERP6
SUE1 YJL120W YLL059C YLR444C YLR294C CNL1 UTP4 SMA2 ETT1 YFL067W COX14 MTC4 AFR1 YNL018C YAL026C-A RCI37 PAU13 YLR342W-A YMR158W-B SHE9 ESBP6 YNL034W MEI4 NTR2 YOL046C
PUN1 FRT2 VAM10 LAM1 MCM21 YKL036C BSC3 YLR255C YJR140W-A BSC4 YLR358C YJL150W NST1 IRC9 YGR073C YLR202C YHR069C-A EIS1 YHR173C YPL135C-A YBR116C EMI1 YPR160W-A HUA1 YCR041W
SKG1 EMC2 YPR123C YFL032W COG5 YDR417C HMF1 YER138W-A LOH1 YOR302W UGX2 BER1 PIR5 GPM3 YKR045C SUR7 YLR125W YLR349W FMP52 YBR096W EFR3 AAN1 EMP65 YNL184C YKL202W
YCX1 SHH3 YEL073C SLM4 YAL063C-A COQ4 YJR037W ERP1 AIM44 KKQ8 YGR259C YIL156W-A EMC3 YDL026W YOR050C YMR001C-A API2 CDC36 YIL165C FLO11 HER1 YGR161W-C INA22 YKL225W YCR049C
VID27 YLR361C-A IRC16 YJL136W-A SYG1 REC104 YDR246W-A YOR366W YPL114W YHR028W-A LDS2 MGA1 TVP38 SNG1 ATS1 FMP33 PRE8 YEL076C-A MHF2 YLL019W-A YFL063W EAF7 YGL176C YLR364C-A YOR277C
YBR191W-A YPL199C YOR170W YHR214C-D SWP82 MMS22 YAL019W-A CSM1 YDR053W YGR035C YNL339W-B PAU18 CSA1 YHR056W-A KHR1 YBR200W-A RIM9 YDR514C NUR1 YMR135W-A YOR314W STB6 PAU21 AMK1 YDR524C-B
YDL159C-B YBR113W YJL152W AIM33 COA4 GIS3 BIL1 APL6 ERC1 PAU5 YGL214W YDR203W ISF1 ERP5 YBR225W MTH1 YGR204C-A ATG33 UTR5 UTP5 ERD1 YNR077C YBL100C YPL162C YMR114C
IRC14 YDR094W YER097W YFL013W-A YOR121C MST28 NCA3 YOR015W WWM1 YNL320W ADY3 YHR212W-A YIL055C NNF1 YCL041C YDR445C YIL032C YJL118W YPL257W YER079C-A YHR218W ECM30 YPL044C YFR056C ATC1
YEL009C-A YML099W-A MMS1 MIN9 APQ13 CAF40 CSF1 HUR1 BUD26 STB2 YGR182C YOL038C-A YPR014C YER034W TDA4 CQD1 SPG1 YGL006W-A DFG5 NKP2 YER133W-A RRT13 YKL162C-A YLR235C YOR379C
GLD1 ORM2 YLR198C PUL3 NPR2 RRG7 SMA1 HLR1 VPS62 MDG1 RET2 YMR272W-B IES3 Q0144 SPO12 IZH4 SHU2 SND3 YLL066W-B KRR1 YDR413C HHY1 VPS54 SNF11 YJR115W
NKP1 APM2 YDL114W YOR238W FAR11 YNL170W UTP18 OPI11 RAX2 YOR329W-A COG4 SBE2 MAK11 FRA1 YMR090W YOR300W YIL171W-A APS2 YEL008C-A YGR022C YPL229W YDR401W YEL045C YDR187C LCP5
SNO2 YIR018C-A BIG1 Q0032 IRC8 YAL064W YCR108C YBR064W NUT2 ATG31 YDR250C YJR151W-A YNL226W YOR218C PAM17 YIL028W YFR052C-A YKR018C EMC4 YER145C-A YOR072W-B ECM11 YEL074W YLR285C-A ERP4
YCL046W PWR1 NNF2 YPR076W YER158W-A GVP36 SND1 SCM4 PRM1 MRX3 OPI8 FAT3 YDL022C-A YLR031W YBL073W YDL218W YOL166W-A PER1 SEC8 YAL067W-A YOL085C YIL115W-A YKL106C-A YCR047W-A SOG2
YBR196C-A YLL066W-A OSW7 YOL013W-B YOR292C SBE22 YHR180C-B FMP16 YPL038W-A YNL162W-A YHR212C SPC3 ERV25 MIM2 YMR141W-A CMI8 YBL062W AFB1 CSM3 YOR263C YLR366W SGO1 YOR192C-C RRG1 YBR076C-A
YHR032C-A YMR173W-A PWP1 YIL089W YPR204C-A APS3 RCF3 HAL1 YOR231C-A YGL041C YDL172C YFL064C YLL047W YGL235W PNT1 RRP4 IZH1 REC102 GID8 YIL100C-A YOL079W CAF120 YOL083C-A YOL099C YGL109W
AIM34 SFK1 YGR296C-B YOR161W-B YCR043C YKL030W SHU1 YML116W-A MNE1 SYM1 MNL2 IES5 YDL196W PAL2 PEX11 ERG29 YIL025C YGR240C-A YLR416C YER165C-A YFL012W VRL1 YNR048W YGL007C-A TED1
YGR122W RAD61 TDA8 YRB2 YGR107W YNL338W YIL012W YHL048C-A PRP38 YDL241W YOL036W YDR455C YHL046W-A YEL075C LAA2 YGL177W PAU16 YER137W-A CSS3 PXP3 YKR012C YPL025C OPI7 YDR510C-A TIR4
ICS3 MSS18 BCH2 YLR162W YKL165C-A CGR1 YJL077W-B CWC27 YDL025W-A SPI1 YJL193W FHN1 LSO1 YKL223W OM45 FSF1 YFR054C YOL150C YIR021W-A YIM2 ANS1 MRX10 OPI9 FIR1 YPR027C
REC107 SRP21 SVS1 ECM27 YHL030W-A YLR111W YER079W RRT1 YGR130C YLR458W YBR099C YGR068W-A YCL001W-A MSA1 PKR1 DFP2 YPL283W-B BUD7 UIP5 AST1 HMS2 UTP21 OPI10 OST2 UTH1
DPI8 YGL217C BUD13 YJL163C TMA16 TRM732 YDR524W-C KRE9 JIP5 YOL035C YEL020C-B YLR339C YNL013C YLR415C TVP18 YMR245W DPH2 YJR128W YGR064W DSC2 SWC7 CSI1 SPC29 VOA1 YDL016C
RTC5 YML031C-A YFR057W YBL113C APL3 RRP15 PHB2 SMD2 YBL071C-B AMD2 YOR289W PAU24 YNL203C YPR136C YBR053C MIN4 VHS2 YOL097W-A YLR222C-A YJR087W PRY3 YCR081C-A AVT2 IML3 YBR089W
YBR056C-B PLS1 YBL053W YGR176W YMR247W-A YCR006C ANR2 GIS4 VPS3 YOR365C YIP1 YJL007C MTC2 DSN1 YGL230C SDS23 YMR153C-A PIN2 TFB6 YDR269C YGR290W YJL119C YGL140C URB2 TMA7
YMR155W CMG1 VHR2 PRM7 NFG1 MSB1 YOL037C YLR311C RBH2 FIT3 FDO1 MNN14 SPO71 YLR347W-A AIM36 DSF2 YML119W OPY2 RRG9 YPR071W YAL064W-B YJL211C YCR087W YCR045W-A PEX28
CDC1 YDR320W-B SVL3 YHL005C YGR111W YDR124W YGR151C ASI2 GTT3 MCH2 YHR049C-A YMR304C-A BLI1 YBL071C YET1 YHR140W SNN1 SPS4 JLP2 TIP41 YHL049C MIC12 YEL034C-A YLL065W YLR264C-A
VIR1 YPR203W SNT1 IBA57 UBS1 YER053C-A PAL1 HEH2 NFT1 Q0297 YPP1 YBR141W-A YER187W SEM1 LPX2 YKL083W PEX29 YLR334C TEP1 ERV15 GFD2 YJR023C FUS2 TOH1 YLR399W-A
YLR154W-B YPR078C YBR197C YML053C MHF1 Q0017 YLR287C YDR543C ASF2 YDL187C IRC2 RMD8 TMS1 YLR217W YIL047C-A YGL118C PMU1 YGL194C-A YHR130C YML100W-A YMR307C-A YBL028C CTF3 SDD1 YOL134C
PMT7 GOT1 YLR146W-A SWC5 YER023C-A YBR190W YLR149C-A YDR114C YMR007W SAS10 FIT1 YNR075C-A YBR209W YDR042C COG6 DFP4 YBR090C YHR214C-E BEM4 YHR033W YDL159W-A YIR040C YML034C-A YCR064C PMD1
SPH1 YGR126W BSC6 YOR342C LAF1 YKR040C YNL150W VPS53 YML089C YGL165C YGR219W YER135C YLL053C YPL205C CCW22 TRS20 YMR172C-A STF2 YDR290W LDB18 YPL073C YLR280C YOR161C-C APM3 YEL053W-A
SPC1 SGD1 DGR2 KSH1 AIM39 MSS2 RER1 YEL014C SWT21 UIP4 YML094C-A PHM7 YHS7 MSA2 PUG1 PRE6 FYV8 CQD2 YDR010C ERP2 CIN4 GLE2 TDA7 NCS2 YJR020W
YMR031W-A YER172C-A YOL164W-A YLL067W-A YPL182C YGL088W YBR071W YPR202W MAD1 YJL215C PES4 YBL068W-A YGR114C YPR002C-A AVL9 PRP46 YIL067C ATP25 IRS4 SSY1 TOS6 TCO89 YDR199W YDL094C YGR016W
CBP4 YHR095W AIM4 YIL142C-A YGL069C SAP185 RRP1 MTW1 YLR154W-E ESL2 YKR005C YLR460C YNR071C YLL006W-A YDR149C DDR2 RTT10 YLR379W YAR053W YLR374C COA3 TAP42 YDL144C YIL059C YFL041W-A
VPS61 APS1 VPS24 MIX14 VPS55 THI11 MRX1 YLR122C YEL067C YPR053C LCL2 YER152W-A MSC1 YAR069C YJL182C YOR055W PHM6 YAL056C-A MAM1 YLR157W-E PRM9 PSY1 BUD22 MRX11 YBL107W-A
RRP36 PAU10 YAL016C-B SOK1 YGR039W YER188W YPR142C YBR220C YKL118W MTR3 PEX35 YOS1 SND2 VLD1 YML096W YLR466C-B YEL075W-A YDR003W-A YPL185W YMR194C-A YDR545C-A LCL1 YHR139C-A YHR145C YJR071W
YLR462W RRI2 BXI1 GID7 YDR271C YNL195C YDL086C-A YNL285W YNL174W YOR385W YJR018W PAU12 YGR051C RRT15 MRX7 YLR046C FMP49 YMR046W-A TIP20 MEO1 SPO75 CIS1 YPR092W RRT8 RRS1
CTF19 BNS1 YIL060W MCO32 RRP45 DEP1 YHL015W-A POM33 DMO1 YHR131C PDH1 YJR154W YNL337W SRL2 YOR293C-A YBR027C FAR8 YNL228W YER147C-A YOR012W YOR394C-A GRE1 SAM35 ERB1 SCL1
YPL238C PAU22 YOR268C YBR178W AEP3 YNR001W-A AIM45 YCR099C YBL006W-A YNL303W RUF21 YDL118W YLR101C YGR296C-A AIM9 GEP7 SFT2 YNL043C YLL044W PEX32 YAL069W YIL071W-A ECM12 YBR184W TVP23
COS8 YKL096C-B IZH3 NAG1 RSN1 YJL077W-A YGR018C YLR230W AST2 YIL029W-A RNA170 DLT1 YMR317W YDL162C YPR145C-A CSS1 MCY1 NCA2 YDR521W PAM1 TDA6 PET20 YCR025C YJR098C COS5
YJL027C VPR1 YJL222W-A YCR085W RRT5 FSH3 DGR1 YGL063C-A IES4 HOS4 PAU4 YLR112W YKR075W-A OXR1 YJL127W-A YTM1 YIL020C-A YIL058W SIR1 YKL131W YGL182C YHR073W-A PET130 YHR180W-A COA2
YNL046W COS6 YAL016C-A SDH7 MLO1 SMX2 THI74 FYV12 YLR400W YBR126W-B YPR197C PSF2 CVM1 EBS1 COQ21 ZRG8 ECM33 COS10 JJJ2 LSB1 YCL048W-A RCI50 SNA2 UPS2 RAD33
YHR214W YFL068W YKL066W YEL050W-A PAU2 PHB1 AIM20 FIG2 YGL262W YDR433W YBR206W YET3 YGL034C MSC7 YCR022C YIR042C YMR057C YFL021C-A YOR316C-A YNL057W TTI2 VPS64 YER190C-B YBR298C-A PBA1
YMR193C-A YGR228W JID1 YJL028W MGP12 CWC22 YOL050C FMP42 SRC1 PRE9 YAL059C-A YDL071C SHE10 YCL012C YLR406C-A ESC8 HBT1 MHO1 YHL002C-A YLR269C YJL222W-B YOL029C YDL023C YOR376W YOR364W
EMA35 YBR072C-A MRX19 YLR171W YMR315W-A ECM10 SNA4 YJR124C ARX1 IRC19 YPR077C YNL109W VEL1 YKL123W YLR157W-D RBA50 IRC10 YLR001C EMP70 ASG7 MYG1 EAF1 MLF3 YGR137W SEG1
YBL081W YDR467C YDR222W YML009C-A ESL1 YER076C ICY1 YHL019W-A YDL068W Q0182 PRE7 YLR326W YMR052C-A SPT23 YCR013C PML1 MMT1 DCW1 YHL041W IMD1 YKR104W YPR003C YNL171C YOR282W YKL183C-A
YCR102W-A YOR318C AIM2 YBL094C AI5_BETA YHR022C-A YGL072C YOR139C YNL058C MGR2 YGL042C YIL001W CSL4 SRP72 YMR181C ECM18 YKL153W YGL052W YGR201C MCO10 AEP2 ILM1 IRC13 RRT16 USO1
YFR034W-A YER067C-A YKR015C DCK1 FUN14 TRS85 ADD37 YBL065W YPR130C YOR034C-A YDL163W GEP5 YNL276C EPO1 YPR170W-B UPS3 YHR217C MIX23 HRI1 UTP11 AIM7 APM1 YPR170W-A CWH43 EXO84
YOL107W ECM8 YGR035W-A AIM25 YDL007C-A YGR242W FAF1 CVM2 LTV1 CMC2 TDA3 YDL247W-A YBL111C YBR219C MIC27 DIF1 PAU20 MLO127 YFS1 TOS2 YPR059C TIR2 EMC6 BIL2 YDL032W
CIA1 YFL015W-A YFR006W EGO4 THP3 YKL136W YPR063C YLR467C-A HIM1 FMC1 YCL001W-B MTC7 YPR146C YML133W-B NBA1 YPR074W-A YLR184W YBR013C YML003W YEL018C-A RSC58 HBN1 Q0143 CSI2 MMO1
FYV7 FYV1 YBR121C-A YOR008C-A BUD19 YBL039C-A RAD28 YMR196W YOR161W-A AIM24 SPO24 MTC1 MRX6 YIL021C-A RIM20 YDR061W FMP45 YAL037C-B IRC25 PAU19 YLR156W YPL245W YER066C-A AAR2 YOL019W-A
FAR10 HRA1 YHR054W-A AIM6 LOT5 YGL132W MBR1 YGL041C-B DPC29 PRM3 YEL023C CTR86 YPL119C-A YIL100W VMA21 YKL100W-A AGP2 NMD2 YBR032W YLR169W RUF5-2 YPL277C YOR072W-A CBT1 LFT1
YAR030C RRP14 YDR442W YIR020C-B PAU6 YDR524C-A YKL177W DFP3 YNL193W YMR013C-A YHR125W YEL025C PSG1 PEX27 VPS30 CRT10 YLR157C-C YKR047W YOL155W-A PEX31 YBL112C RRP43 SKI6 YML101C-A EMA17
YPL062W RRP46 YJL135W YJR107C-A RCF2 SPO23 KTA1 EOS1 VBA5 CWC21 YJL052C-A TMA19 YMR316C-B FYV5 YOR343C CMI7 YJL022W VAB2 YLR120W-A MFG1 YLR159W YMR320W CIR2 YLR161W YLR464W
YKL145W-A VPS65 YBL083C SNI445 YER088W-B YHR086W-A RGL1 SYH1 MPS3 SLS1 ERP3 UBX6 PET117 YDR215C SPG3 MAM3 APQ12 TUB1 YER084W YOR345C GID10 AME1 YGR293C DPI35 PAU8
BOL1 YDR029W YDL129W PAU23 YMR030W-A GPI17 CAL4 YHR213W-B YER119C-A YLR412C-A YGP1 LMO1 SLK19 YBL113W-A NFU1 YCL002C YGR153W PAU11 SRG1 RXT3 OSW2 YPL142C COX26 VPS69 YFL066C
YCL068C VID28 HYM1 SEC26 PST1 YJL197C-A YBR174C YGR190C YMR324C ICR1 YGR270C-A SRF1 YBR300C SAP4 YCR095W-A RTN1 YHR054C YKL169C YLR428C VPS60 MSC3 YER006C-A TCA17 DML1 FMP25
YLR296W COS12 TVS1 KEG1 KNH1 YPL108W MLO50 CFF1 RGI2 YIR030W-A COA1 CIR1 YLR434C MAY24 YPL071C BUD8 YKL147C SPP381 YMR075C-A YPR148C RBH1 LSB3 IRC4 YLR123C SLO1
DOP1 YOR309C TAO3 SIP5 ACK1 YDR509W YMR105W-A YHL042W YGR146C-A YDR340W DCG1 BUD28 YNL089C GPM2 SNO3 YNL143C YGL081W YDL228C YLR126C MCO14 PET191 UIP3 PAU3 KEL3 DFG16
YDR095C YBR138C YER190C-A YGR226C YJR079W THI12 YBR284W YDL011C YLR076C YHR214W-A COS2 MBB1 YNR065C YOR248W YGL024W YPL278C YER087C-A DID2 YKL162C LDB7 YBL008W-A PRM4 DIA1 YLR257W SLY41
YDR426C YDL114W-A YJR114W HMRA2 YCR024C-B PET127 SPT21 ICS2 YLR124W YNL296W SLM6 PXP2 YBR012C YDR118W-A DAN1 MIT1 JIP3 YKR073C YOR333C FAR7 ANK1 TOF1 YOL118C YIL141W YIF1
YMR253C YAR070C RPN3 YGL260W SPR2 YDR537C YNL165W MCP1 PEX25 YHR210C YLR279W YNL097W-A YAL034C-B YMR158C-A YAL065C MMF1 YGR174W-A YDR230W YKL070W YLR317W RET3 YIL068W-A YLR156C-A YHR050W-A BSC5
YJL220W OCA6 YER158C YMR122C YIR020C YLR154W-F IES1 RRP42 YGL108C MIC26 SIF2 YBR259W RRT7 YLR252W YMR082C MIN6 BRP1 YOR062C YIL054W ARP7 YAR019W-A PRP6 RCF1 YBL100W-C YBR221W-A
CUS1 SPC25 YFR035C YOL024W NCE101 YMR242W-A MRH1 EGO2 YGR026W FMP27 PNS1 YFR036W-A YIG1 Q0010 NUT1 YBR277C YLL020C YDR169C-A DOS2 ERJ5 SGM1 LEA1 YPL077C YFL019C SEG2
UBX7 YDL185C-A YML047W-A MFB1 YHR078W YJL064W SPP41 YAL037C-A YAL066W YLR177W YCL023C
